# type II interferon receptor activity

Organism: Macaca mulatta
Source: Gene Ontology annotations
Aspect: molecular function
Evidence codes: IEA electronic annotation

Combining with interferon-gamma (a type II interferon) and transmitting the signal from one side of the membrane to the other to initiate a change in cell activity.

Genes annotated directly (2):
- IFNGR1 (interferon gamma receptor 1): enables, IEA
- IFNGR2 (interferon gamma receptor 2): enables, IEA

Identifier: GO:0004906
Synonyms: IFN-gamma receptor activity; IFNG receptor activity; interferon-gamma receptor activity
Parent terms: is a interferon receptor activity
